Gene list: LINC02078
Species: Homo sapiens
Database: Enrichr library lncHUB lncRNA Co-Expression
Set type: genes whose expression correlates most with the named gene across public RNA-seq samples
Resource: https://amp.pharm.mssm.edu/lnchub/

Genes (100):
ACTA2, ADAM33, ADAMTS19, ADGRG4, ADRA1A, ANGPTL1, ASB2, ATP2B4, BMPER, BNC2, CACNA1C, CALD1, CDC42EP3, CHRDL2, CHRM2, CNN1, CSRP1, CYLC2, DACT3, DCX, DENND2B, EMILIN1, FBXL22, FBXL7, FILIP1,
FLNA, GIPC3, GJA8, GJC1, GOLGA6C, HMCN2, IGSF9B, IRAG1, ISOC1, ITGA8, ITGB1BP2, JPH2, KANK2, KCNAB3, KCNMA1, KCNMB1, KLHL13, KLHL30, KY, LMOD1, MAP3K20, MICAL1, MRGPRF, MSRB3, MYH11,
MYL9, MYLK, MYOCD, NDE1, OR4K2, OR5W2, OR9Q1, OSR1, OSTN, PALLD, PCDH20, PDZRN3, PGM5, PLN, POPDC2, PPP1R12A, PPP1R12B, PRELP, PROP1, PTGES3L, RAB9B, RASD2, RASL12, RIMS2, RNF115,
RSPO3, SBSPON, SEL1L2, SERTM2, SGCA, SLC24A3, SLC35G3, SLC35G4, SMTN, SPEG, SPOP, SVIL, TAAR5, TCF23, TES, TGFB1I1, TIPE3, TMEM200B, TMEM225, TPM1, TSHB, TSPAN2, TUBE1, UNC5D, ZNF519
